Organism: Homo sapiens
Source: miEAA, miRTarBase mature

microRNAs (48):
hsa-miR-7151-3p hsa-miR-520d-3p hsa-miR-5589-5p hsa-miR-372-3p hsa-miR-6807-5p hsa-miR-520e-3p hsa-miR-619-5p hsa-miR-512-3p hsa-miR-20a-5p hsa-miR-4524b-3p hsa-miR-520b-3p hsa-miR-106a-5p hsa-miR-519d-3p hsa-miR-150-5p hsa-miR-20b-5p hsa-miR-6744-3p hsa-miR-17-5p hsa-miR-411-5p hsa-miR-106b-5p hsa-miR-4716-5p hsa-miR-526b-3p hsa-miR-484 hsa-miR-33a-5p hsa-miR-186-3p hsa-miR-4307
hsa-miR-5089-5p hsa-miR-4731-5p hsa-miR-6778-3p hsa-miR-4757-5p hsa-miR-93-5p hsa-miR-302d-3p hsa-miR-302e hsa-miR-6878-3p hsa-miR-6506-5p hsa-miR-520c-3p hsa-miR-302b-3p hsa-miR-520a-3p hsa-miR-6823-5p hsa-miR-4524a-3p hsa-miR-6504-3p hsa-miR-197-3p hsa-miR-520g-3p hsa-miR-373-3p hsa-miR-302a-3p hsa-miR-6832-5p hsa-miR-520h hsa-miR-302c-3p hsa-miR-4438

microRNA set: GTF2H3
